# ADP-D-ribose binding

Organism: Homo sapiens
Source: Gene Ontology annotations
Aspect: molecular function
Evidence codes: IDA direct assay; IMP mutant phenotype

Binding to ADP-D-ribose, an ADP-aldose having ribose as the aldose fragment.

Genes annotated directly (2):
- MACROH2A1 (macroH2A.1 histone): enables, IDA PMID:15902274
- PARP9 (poly(ADP-ribose) polymerase family member 9): enables, IMP PMID:26479788

Further genes annotated to more specific terms (1):
TRPM2

Identifier: GO:0072570
Parent terms: is a anion binding; is a carbohydrate derivative binding; is a nucleoside phosphate binding; is a heterocyclic compound binding
Child terms with annotated genes: mono-ADP-D-ribose binding (1)
